mitochondrial mRNA processing
Gallus gallus, Gene Ontology annotations

Steps involved in processing precursor RNAs arising from transcription of operons in the mitochondrial genome into mature mRNAs.

Identifier: GO:0090615
Parent terms: is a mitochondrial RNA metabolic process; is a mitochondrial RNA processing; is a mRNA processing
Child terms with annotated genes: mitochondrial mRNA 3'-end processing (1)
Aspect: biological process
Evidence codes: IEA electronic annotation

Genes annotated directly (1):
- TBRG4 (transforming growth factor beta regulator 4): involved in, IEA

Further genes annotated to more specific terms (1):
- ANGEL2 (angel homolog 2)
